# kinetochore binding

Organism: Macaca mulatta
Source: Gene Ontology annotations
Aspect: molecular function
Evidence codes: IBA biological aspect of ancestor; IEA electronic annotation

Binding to a kinetochore, a proteinaceous structure on a condensed chromosome, beside the centromere, to which the spindle fibers are attached.

Genes annotated directly (6):
- TTK (TTK protein kinase): enables, IEA
- MAD1L1 (mitotic arrest deficient 1 like 1): enables, IEA
- CLASP1 (cytoplasmic linker associated protein 1): enables, IBA
- SPDL1 (spindle apparatus coiled-coil protein 1): enables, IEA; IBA
- CENPE (centromere protein E): enables, IEA
- CENPH (centromere protein H): enables, IBA; IEA

Identifier: GO:0043515
Parent terms: is a binding
